Organism: Bos taurus
Source: Gene Ontology annotations
Aspect: biological process
Evidence codes: IBA biological aspect of ancestor; IEA electronic annotation; ISS sequence or structural similarity

Genes annotated directly (6):
- SLAIN2 (SLAIN motif family member 2): involved in, ISS; IBA
- NDEL1 (nudE neurodevelopment protein 1 like 1): involved in, IBA
- TUBGCP3 (tubulin gamma complex component 3): involved in, IEA; IBA
- NEDD1 (NEDD1 gamma-tubulin ring complex targeting factor): involved in, IBA
- TUBG2 (tubulin gamma 2): involved in, IEA; IBA
- TUBG1 (tubulin gamma 1): involved in, IEA; IBA

Genes annotated directly: involved in, IEA (6):
- TUBGCP2 (tubulin gamma complex component 2)
- SSNA1 (SS nuclear autoantigen 1)
- TUBGCP4 (tubulin gamma complex component 4)
- AKAP9 (A-kinase anchoring protein 9)
- TUBGCP6 (tubulin gamma complex component 6)
- TUBGCP5 (tubulin gamma complex component 5)

Further genes annotated to more specific terms (3):
MZT1, SEH1L, TPPP

GO term: microtubule nucleation
The process in which tubulin alpha-beta heterodimers begin aggregation to form an oligomeric tubulin structure (a microtubule seed). Microtubule nucleation is the initiating step in the formation of a microtubule in the absence of any existing microtubules ('de novo' microtubule formation).
Identifier: GO:0007020
Parent terms: is a microtubule cytoskeleton organization; part of microtubule polymerization
Child terms with annotated genes: microtubule nucleation by microtubule organizing center (3)
